# ML120 Analog

Organism: Homo sapiens
Source: Probes & Drugs

Targets (6):
- DNMT1 (DNA methyltransferase 1): biochemical pActivity 5.26
- DUSP3 (dual specificity phosphatase 3): biochemical pActivity 5.71
- DUSP6 (dual specificity phosphatase 6): biochemical pActivity 4.38
- PTPN12 (protein tyrosine phosphatase non-receptor type 12): biochemical pActivity 5.78
- PTPN22 (protein tyrosine phosphatase non-receptor type 22): biochemical pActivity 5.42
- PTPN7 (protein tyrosine phosphatase non-receptor type 7): biochemical pActivity 6.46
